Gene list: spastic hemiplegia
Species: Homo sapiens
Database: Harmonizome dataset DISEASES Text-mining Gene-Disease Association Evidence Scores
Description: A spastic cerebral palsy that affects one side of the body resulting in stiff arm, hand and leg. On the affected side,the arm and leg may not develop normally. (Human Disease Ontology, DOID_10967)
Set type: disease
Association: gene-disease associations from automated text-mining of biomedical literature
Measurement: association by text-mining

Genes (35):
CAPN15 HFM1 GABARAPL1 PRAMEF20 COL4A1 F5 GAS7 C1QTNF5 CCDC27 TDG LY96 COL4A2 BCL2L11 SIX2 ALDH3A2 GPBAR1 PLIN1 EPB41L1 PRSS21 OR10K2 TOP3A LAX1 ASPSCR1 BBS2 MSTN
MYH6 CSF1R TSPAN7 CALB1 MTHFR FBXW2 CD59 LMNA F2 NPS
